Organism: Homo sapiens
Source: Gene Ontology annotations
Aspect: molecular function
Evidence codes: IPI physical interaction

Genes annotated directly (3):
- RNF2 (ring finger protein 2): enables, IPI with UniProtKB:P35226 PMID:16714294
- BMI1 (BMI1 proto-oncogene, polycomb ring finger): enables, IPI with RNF2 PMID:16714294
- UBE2I (ubiquitin conjugating enzyme E2 I): enables, IPI with MUL1 PMID:19407830

GO term: RING-like zinc finger domain binding
Binding to a RING-like zinc finger domain domain of a protein. The RING-like domain is a zinc finger domain that is related to the C3HC4 RING finger domain.
Identifier: GO:0071535
Parent terms: is a protein domain specific binding
